PYCARD
Homo sapiens, miEAA, miRTarBase mature

microRNAs (39):
hsa-miR-3652, hsa-miR-527, hsa-miR-2467-5p, hsa-miR-766-5p, hsa-miR-485-5p, hsa-miR-1225-3p, hsa-miR-6499-3p, hsa-miR-6894-5p, hsa-miR-3975, hsa-miR-561-5p, hsa-miR-6807-5p, hsa-miR-2276-5p, hsa-miR-765, hsa-miR-4469, hsa-miR-642a-5p, hsa-miR-877-3p, hsa-miR-518a-5p, hsa-miR-6764-5p, hsa-miR-6892-3p, hsa-miR-3135b, hsa-miR-676-5p, hsa-miR-6515-3p, hsa-miR-6749-3p, hsa-miR-3922-5p, hsa-miR-1915-3p,
hsa-miR-124-3p, hsa-miR-193b-5p, hsa-miR-6765-5p, hsa-miR-7154-3p, hsa-miR-4753-5p, hsa-miR-17-3p, hsa-miR-4430, hsa-miR-6884-5p, hsa-miR-3188, hsa-miR-548aw, hsa-miR-1251-3p, hsa-miR-1304-5p, hsa-miR-1233-3p, hsa-miR-450b-5p
